# Quinine

Organism: Homo sapiens
Source: Harmonizome dataset CTD Gene-Chemical Interactions
Set type: chemical
Association: gene-chemical associations by manual literature curation
Measurement: association by literature curation

A cinchona alkaloid that is cinchonidine in which the hydrogen at the 6-position of the quinoline ring is substituted by methoxy. (Chemical Entities of Biological Interest Ontology, CHEBI_15854)

Genes (19):
ABCB1, APP, CYP1A1, CYP2C19, CYP2C9, CYP2D6, CYP3A4, GRM1, GSTM1, GSTP1, IL1A, IL6, KCNH2, KCNK18, SLC22A1, SLC22A2, SLC22A3, SLC9A7, TNF

Link: http://ctdbase.org/detail.go?type=chem&acc=D011803
